abnormal brainstem morphology
Mus musculus (genes given as human orthologs), Harmonizome dataset MPO Gene-Phenotype Associations

Link: http://www.informatics.jax.org/searches/Phat.cgi?id=MP:0005277
Set type: phenotype
Association: gene-phenotype associations from phenotyping studies of knockout mice
Measurement: association by various assays depending on phenotype

Genes (171):
NAPA DYRK1A FGFR1 IL6 CACNA1A IREB2 OLIG3 SPTAN1 EN1 KDM2B SUZ12 PAX6 KIF2A L1CAM PLA2G6 LEF1 TUBB2B GPR37 CASP9 ASPA IL17RD LRP6 ERBB3 IFT88 HOXB2
NPC1 SCUBE1 MTOR PAX2 ZIC3 LIG4 GRIN1 HOXA1 GBX2 CACNA2D2 XRCC6 EN2 HYOU1 CYCS POU4F1 GLI3 NFIB APC MYCN PIKFYVE VEGFA NGFR PITX3 CHRNB2 NEK1
MAN2B1 CCNF KIF1B SCN2A KAT2A NTF3 OTX1 UNC5C USP14 VANGL2 ESR2 PITPNA WNT1 IGF1R PAK1IP1 MYH10 LMX1B ERF GALC AP3B1 CD247 BDNF TMEM67 SPP1 MKS1
CASP3 HIPK2 FOXB1 NR4A2 CSNK2A1 HHAT CLCF1 TULP3 BAG6 TOR1A UCHL5 BCL2 BAX ADH7 LHX1 STRBP FUZ KCNJ6 HSD17B7 ATRN OTX2 CRIPTO CLCN2 POU4F2 MID1
ATP1B2 PRKN BHLHE22 DLG5 LUZP1 NDUFS4 TENM2 HYDIN RORA FKRP NAGLU HSD11B1 PHOX2B FGF8 VAC14 UBE4B KAT6B DBX1 MYCBP2 DKK1 PPARGC1A NRP1 HOXA2 MAFB ZNF423
LMNB1 FGF17 NTRK2 ASIC2 AGTPBP1 DCC PAX5 PSAP SSBP3 CASP2 ATP2B2 NODAL ATOH1 RND3 NMNAT2 SHH EIF4H SIX3 CLN3 CDKN1C SMAD1 NTN1 SOD2 SOS1 SMPD1
RAX GLB1 CIT GRID2 PHOX2A SMAD9 NPAS3 KDM6B TAL2 ASIC3 ASCL1 SLC17A5 HTT UCHL1 APAF1 FOXC1 RFX4 CNTFR TFAP2D HOXB1 KIFAP3
